TAF12
Homo sapiens, Enrichr library BioPlex 2017

Set type: proteins that physically interact with the named protein or belong to its complex
Resource: http://bioplex.hms.harvard.edu/

Genes (11):
ATXN7L3, PNKD, RFC4, SGF29, TADA1, TADA2B, TADA3, TAF6L, TAF7L, TAF8, VASN
